hyperparathyroidism, transient neonatal
Homo sapiens, GenCC gene-disease validity submissions

Identifier: MONDO:0032591

Genes (1):
- TRPV6 (transient receptor potential cation channel subfamily V member 6): moderate (autosomal recessive, Ambry Genetics); strong (autosomal recessive, G2P) PMID:29861107; strong (autosomal recessive, PanelApp Australia) PMID:29861107 PMID:31930989
